Organism: Mus musculus
Source: SMPDB, Enrichment Map gene sets
Note: members projected from human orthologs

Genes (24):
- Shmt1 (serine hydroxymethyltransferase 1 (soluble))
- Psat1 (phosphoserine aminotransferase 1)
- Gars1 (glycyl-tRNA synthetase 1)
- Alas1 (aminolevulinic acid synthase 1)
- Gcat (glycine C-acetyltransferase (2-amino-3-ketobutyrate-coenzyme A ligase))
- Dld (dihydrolipoamide dehydrogenase)
- Gnmt (glycine N-methyltransferase)
- Phgdh (3-phosphoglycerate dehydrogenase)
- Srr (serine racemase)
- Shmt2 (serine hydroxymethyltransferase 2 (mitochondrial))
- Sars1 (seryl-tRNA synthetase 1)
- Aldh2 (aldehyde dehydrogenase 2, mitochondrial)
- Gamt (guanidinoacetate methyltransferase)
- Sds (serine dehydratase)
- Agxt (alanine-glyoxylate aminotransferase)
- Gatm (glycine amidinotransferase (L-arginine:glycine amidinotransferase))
- Cth (cystathionine gamma lyase)
- Sardh (sarcosine dehydrogenase)
- Maoa (monoamine oxidase A)
- Gldc (glycine decarboxylase)
- Glyctk (glycerate kinase)
- Psph (phosphoserine phosphatase)
- Dmgdh (dimethylglycine dehydrogenase precursor)
- Amt (aminomethyltransferase)

Pathway: Hyperglycinemia, Non-Ketotic
Identifier: SMP0000485
